Gene set: PREX2
Species: Homo sapiens
Database: Harmonizome dataset Pathway Commons Protein-Protein Interactions
Description: phosphatidylinositol-3,4,5-trisphosphate-dependent Rac exchange factor 2.  (NCBI Entrez Gene Database, 80243)
Link: http://www.ncbi.nlm.nih.gov/gene/80243
Set type: interacting protein
Association: protein-protein associations from low-throughput or high-throughput protein-protein interaction data
Measurement: association by data aggregation

Genes (316):
ZNF541, CKAP4, SDHA, GSK3B, TNFRSF18, EXOSC1, ZZEF1, RPL26L1, HIRA, MTOR, CPSF2, MUC5AC, PSMA3, FANCM, DDX51, EP400, H2BC14, PRR11, MRTFA, MIDEAS, NAIP, BRD10, YAF2, CACNA1G, PPA2,
SNRPD2, TPH1, MAP3K1, H2AC4, SEC11C, MCF2L2, NPTX2, SBNO2, MCM4, GABRR1, SPATA31H1, RPRD2, KANK2, KALRN, TNR, PFDN2, H1-1, CYP2U1, NFIL3, RPS16, UBA52, HNRNPC, PGD, HSD17B4, KIF20B,
CENPV, DNAH8, MAX, NPR1, TRPM1, FRMPD4, WIPF1, CFL1, FZD10, TUBB3, MED12L, CROCC, ZFHX3, MIB1, TDG, KCNG3, QPCTL, ABCB1, POLG, IMMT, EPC1, CLSTN1, SIPA1L3, ATM, AJAP1,
RIMS2, SUCLG2, TUFM, CNOT11, SMC6, PHF6, DNAJB12, XKRX, CEP170, MCTP2, ERP44, H2AZ1, CLEC11A, UBA1, ABRA, LRP1B, DENND6B, CALCOCO2, FAF2, PSMC1, DYNLRB1, MAGI1, ABCA1, DACT1, RFX7,
ANLN, ADNP, PDHA2, FZR1, CTR9, KMT2A, HADHB, AGK, RPS27L, SUCLG1, BPTF, FERMT3, LBX2, SMAD2, EHHADH, BUB1, IGF2BP2, BAHCC1, PPP2R3B, CEP55, FN1, MAGEB10, LUZP1, SHANK2, RAD50,
CALD1, TUBA4A, C4A, NRDC, PRKAR1B, ARG1, SDF4, TRRAP, ARID4B, CDC42EP1, TNS2, PITX2, ATP5PO, MYO1D, ZC3H18, TAF2, RUNX2, ELFN1, RRM1, ERBIN, PLA2G4A, ZBTB40, GFPT1, LIMS1, WDFY3,
GEMIN5, DYNC1LI1, BRWD1, RPP30, AHNAK2, CDC26, HCFC2, TBL2, IL16, PKM, PLEKHH1, PPIP5K2, CSF1, PRG4, POP4, CDV3, CBFB, SACS, RRP1B, LGALS7B, ACACA, RAG1, FRMD6, OTUD4, KLF10,
ADAMTS20, SMYD4, LOX, FAM117B, SNRPF, SQOR, ZNF354B, RALGAPA1, TGFBR1, ARID5B, TRAP1, CDC42, TUBB6, KARS1, FOSL2, MYO18A, PDLIM4, MRPL14, MYC, ETV6, SGO2, JUN, PSMD2, OPHN1, UBTF,
MAP7D1, AHNAK, DIP2B, ZNF586, ETV3, PADI2, HOXA10, NCOR2, POLR3A, ZBTB18, SNX19, MFHAS1, INSM1, HSPB1, TEX2, DUSP15, SYNE1, TXN, MAP3K7, TRABD2A, UQCRFS1, GTF3C4, MTRF1, KIF12, PTBP1,
CHAF1B, CTBP1, ALPK3, TMEM131L, PRRC2A, IL1B, AGPAT1, NCOR1, H3-3A, USP48, NPC1L1, ZNF106, MAP1A, TENM2, DPM1, FOXC2, NOMO2, SLC25A10, LCN12, ACTC1, ATP6V1D, KIAA0319, SHE, PALD1, DDX24,
FASTKD1, RBFOX2, DDX47, MAST4, RBM10, USP10, PLOD2, CDK5RAP2, LGALS1, USP36, NAV3, PML, ACACB, XYLT1, ZC3H7B, SH3RF1, AP4B1, CSMD2, BICRA, MRGBP, ABCA9, PDS5B, TNPO1, HK1, SAMD9L,
DHX58, CNOT4, HOXB5, TPP1, ZNF740, SMTN, MATN4, RAB11FIP5, CFAP91, NUP98, DIRAS2, RAC1, PHF20, ITGAL, ZNF703, OBSCN, SERPINH1, ATP5F1C, RBFA, DENND3, ARFGAP1, RPS21, TRAK1, RUNX1, GPR158,
SETX, CCM2L, TMPRSS11A, FLNA, RBM39, SMARCA5, ST6GALNAC6, CNTN5, PPP1CA, MAP3K5, RPS2, CAVIN3, MUC3A, CYBA, PCBP2, AIFM2
